Organism: Homo sapiens
Source: DGIdb

Targets (4):
- GPR87 (G protein-coupled receptor 87): inhibitor; GuideToPharmacology
- LPAR3 (lysophosphatidic acid receptor 3): agonist, inhibitor; GuideToPharmacology
- LPAR1 (lysophosphatidic acid receptor 1): inhibitor; GuideToPharmacology
- P2RY10 (P2Y receptor family member 10): inhibitor; GuideToPharmacology

Compound: DIOCTANOYLGLYCEROL PYROPHOSPHATE
